Motile primary cilium
Homo sapiens, Enrichr library Jensen COMPARTMENTS

Set type: proteins located in a subcellular compartment
Resource: http://compartments.jensenlab.org/

Genes (45):
- GLI2 (GLI family zinc finger 2)
- RFX5 (regulatory factor X5)
- LEFTY2 (left-right determination factor 2)
- PKD2 (polycystin 2, transient receptor potential cation channel)
- RNY3 (RNA, Ro60-associated Y3)
- VANGL1 (VANGL planar cell polarity protein 1)
- PKD1 (polycystin 1, transient receptor potential channel interacting)
- KIF3B (kinesin family member 3B)
- PKHD1 (PKHD1 ciliary IPT domain containing fibrocystin/polyductin)
- IFT88 (intraflagellar transport 88)
- SMARCD3 (SWI/SNF related BAF chromatin remodeling complex subunit D3)
- DNAAF11 (dynein axonemal assembly factor 11)
- CDKN1B (cyclin dependent kinase inhibitor 1B)
- VANGL2 (VANGL planar cell polarity protein 2)
- TTC8 (tetratricopeptide repeat domain 8)
- DLL1 (delta like canonical Notch ligand 1)
- ODAD2 (outer dynein arm docking complex subunit 2)
- GLI3 (GLI family zinc finger 3)
- NOTO (notochord homeobox)
- FOXJ1 (forkhead box J1)
- ODAD1 (outer dynein arm docking complex subunit 1)
- PIERCE1 (piercer of microtubule wall 1)
- DAND5 (DAN domain BMP antagonist family member 5)
- DYNC2LI1 (dynein cytoplasmic 2 light intermediate chain 1)
- BBS2 (Bardet-Biedl syndrome 2)
- GFI1B (growth factor independent 1B transcriptional repressor)
- TWIST1 (twist family bHLH transcription factor 1)
- ARL13B (ARF like GTPase 13B)
- PITX2 (paired like homeodomain 2)
- ARF4 (ARF GTPase 4)
- DNAI1 (dynein axonemal intermediate chain 1)
- PRICKLE2 (prickle planar cell polarity protein 2)
- RFX1 (regulatory factor X1)
- NODAL (nodal growth differentiation factor)
- DNAH5 (dynein axonemal heavy chain 5)
- KIF3A (kinesin family member 3A)
- HYDIN (HYDIN axonemal central pair apparatus protein)
- TBX6 (T-box transcription factor 6)
- DNAAF1 (dynein axonemal assembly factor 1)
- RFX3 (regulatory factor X3)
- ODAD3 (outer dynein arm docking complex subunit 3)
- FOXA2 (forkhead box A2)
- NME8 (NME/NM23 family member 8)
- RFX4 (regulatory factor X4)
- SHH (sonic hedgehog signaling molecule)
